# dystonia 22, juvenile-onset

Organism: Homo sapiens
Source: Alliance of Genome Resources disease annotations
Evidence codes: IAGP association of genotype and phenotype

A dystonia characterized by progressive, generalized dystonia associated with cognitive decline and cerebellar atrophy on brain imaging that has material basis in homozygous loss-of-function mutation in the TSPOAP1 gene (610764) on chromosome 17q22.

Associated genes (1):
- TSPOAP1 (TSPO associated protein 1): implicated, IAGP

Identifier: DOID:0060966
Synonyms: DYT22JO
Parent terms: is a autosomal recessive disease; is a dystonia
